ATP-dependent chromatin remodeling
Homo sapiens, miEAA, miRPathDB GO Biological process mature

microRNAs (8):
- hsa-miR-206
- hsa-miR-218-5p
- hsa-miR-221-3p
- hsa-miR-222-3p
- hsa-miR-329-5p
- hsa-miR-34a-5p
- hsa-miR-423-3p
- hsa-miR-615-3p
